Organism: Danio rerio
Source: Gene Ontology annotations
Aspect: biological process
Evidence codes: IBA biological aspect of ancestor

Genes annotated directly (1):
- tshz3a (teashirt zinc finger homeobox 3a): involved in, IBA

GO term: regulation of respiratory gaseous exchange by nervous system process
A process carried out by the nervous system that is required for the proper control of respiratory gaseous exchange. This process occurs in the respiratory center of the brain in vertebrates.
Identifier: GO:0002087
Synonyms: neurological control of breathing; regulation of respiratory gaseous exchange by neurological system process
Parent terms: is a regulation of respiratory system process; is a nervous system process
